Organism: Danio rerio
Source: Alliance of Genome Resources disease annotations
Evidence codes: IEA electronic annotation

Associated genes (1):
- coq2 (coenzyme Q2, polyprenyltransferase): implicated via orthology, IEA based on COQ2 (Sce), Coq2 (Dme); IEA based on COQ2 (Hsa)

Disease: primary coenzyme Q10 deficiency 1
A primary coenzyme Q10 deficiency that has material basis in an autosomal recessive mutation of the COQ2 gene on chromosome 4q21.22-q21.23.
Identifier: DOID:0070238
Synonyms: coenzyme Q deficiency 1; COQ10D1; CoQ deficiency 1; primary CoQ10 deficiency 1; ubiquinone deficiency 1
Parent terms: is a coenzyme Q10 deficiency disease
